Organism: Homo sapiens
Source: Enrichr library Rare Diseases GeneRIF ARCHS4 Predictions
Set type: genes associated with a disease
Resource: https://www.ncbi.nlm.nih.gov/gene/about-generif

Genes (200):
RANGAP1, FUS, KPNB1, BSG, BAG6, RCC2, HNRNPM, NOP9, TFDP1, TAOK2, UBTF, INCENP, PRKCSH, NME2, MYBBP1A, SCAF1, SCRIB, SART1, YKT6, UBE2S, KHSRP, WDR5, IPO7, HNRNPAB, YBX1,
SUPT5H, MAZ, PABPC4, FKBP4, PGAM1, RAD23B, CCDC86, SNRNP200, ABL1, HNRNPA3, CLPTM1, UPF1, GANAB, PTBP1, PPP5C, DDB1, EIF4G1, LARP1, TRIM28, HDGF, SENP3, ETF1, NONO, SLC1A5, EIF3C,
RAB35, POLD1, SMARCD1, EIF3B, E2F1, PSMD3, HNRNPU, ILF3, SPINDOC, EIF4H, SRRT, PRCC, FBXL19, VARS1, PRPF19, CCT3, LMNB1, U2AF2, MCM4, PYCR1, SSRP1, TRAP1, SZRD1, PA2G4, H2AX,
NCLN, SMG5, ZC3H7B, PKM, LRRC59, HCFC1, NACC1, CARM1, RNF40, AHCY, PRPF8, FLII, AARS1, HIRA, HNRNPF, MTA1, CNOT3, NCAPD2, SLC39A7, TRIP10, PRRC2A, IRAK1, TTLL12, RRS1, CCAR2,
HDLBP, PPM1G, IPO4, KDM5C, XAB2, NUP205, THOP1, PSMD2, ANKRD52, ATAD3A, SLC4A2, NCAPG2, PPRC1, MOGS, HUWE1, HNRNPL, HSPA9, CCT7, NFE2L1, FOXM1, PDAP1, NOMO1, EEF2, ALYREF, POLRMT,
ANAPC2, LONP1, DHX37, CAD, ZNF768, CENPB, RCC1, TEAD4, ZDHHC5, UBA1, GTF3C1, DAZAP1, PRPS1, PRMT1, RRP1B, NOC2L, KLF16, ERF, USP5, POLR2A, PARP1, GCN1, PTPA, AKT1S1, FUBP3,
CLUH, ADRM1, MYBL2, CDK16, DNAJC11, MCM2, RAVER1, LMNB2, ACIN1, ICMT, TRAF7, BLTP2, TOMM40, DVL1, VCP, SERBP1, SF3A2, CHERP, SHMT2, ATXN2L, NOP14, SEC61A1, EIF5A, DDX54, PPP1R14B,
SMPD4, ZNF598, POM121, NUP188, PHRF1, SETD1A, AP3D1, UBAP2L, CDC20, KIFC1, TAF15, REXO1, CDC37, NELFB, INTS1, SUPT6H, PES1, DCAF15, STIP1, HNRNPUL1, STRN4, SGTA, TSR1, GATAD2A, SLC7A1

Set: Spinal muscular atrophy
